Organism: Homo sapiens
Source: Harmonizome dataset COSMIC Cell Line Gene CNV Profiles
Set type: cell line
Association: gene-cell line associations by copy number variation of gene across cell lines
Measurement: copy number variation by microarray

High copy number (7):
- EDIL3 (EGF like and discoidin domains 3)
- ARHGEF28 (Rho guanine nucleotide exchange factor 28)
- UTP15 (UTP15 small subunit processome component)
- ANKRA2 (ankyrin repeat family A member 2)
- POLR3GL (RNA polymerase III subunit GL)
- ANKRD34A (ankyrin repeat domain 34A)
- SACK1B (scaffolding CK1 anchoring protein B)

Low copy number (48):
MGRN1, NUDT16L1, WDR27, ANKS3, LOC728323, ARHGAP28, TMEM260, OTX2, OTX2-AS1, FKBP5, SOCS5, TULP1, LOC285847, MIR5690, ARMC12, SETD9, MIER3, MAP3K1, LOC728084, SUCLG1, LOC283194, MPEG1, PDE4C, MAGEA6, DTX4,
LOC729966, CTNNA2, GABRQ, FAM111A, OR5A2, OR5A1, OR5AN1, FAM111B, FUNDC2P2, DNAH6, RHD, OR5J2, WLS, ALPK2, TRAV12-1, AMER1, MTMR8, ASB12, LINC01630, TMEM47, MEX3C, SMAD4, CES1P1

Gene list: COLO-678
